response to chlorate
Mus musculus, Gene Ontology annotations

Any process that results in a change in state or activity of a cell or an organism (in terms of movement, secretion, enzyme production, gene expression, etc.) as a result of a chlorate stimulus.

Identifier: GO:0010157
Parent terms: is a response to oxygen-containing compound
Aspect: biological process
Evidence codes: IDA direct assay; IEA electronic annotation

Genes annotated directly (2):
- Pdx1 (pancreatic and duodenal homeobox 1): involved in, IEA
- Ptch1 (patched 1): acts upstream of or within, IDA PMID:11476578
